# 4-alpha-glucanotransferase activity

Organism: Homo sapiens
Source: Gene Ontology annotations
Aspect: molecular function
Evidence codes: EXP inferred from experiment; IBA biological aspect of ancestor; IEA electronic annotation

Catalysis of the transfer of a segment of a (1->4)-alpha-D-glucan to a new 4-position in an acceptor, which may be glucose or (1->4)-alpha-D-glucan.

Genes annotated directly (1):
- AGL (amylo-alpha-1,6-glucosidase and 4-alpha-glucanotransferase): enables, EXP PMID:2961257; IEA; IBA

Identifier: GO:0004134
Parent terms: is a hexosyltransferase activity
